Organism: Arabidopsis thaliana
Source: AGRIS AtRegNet

DAP-seq targets, PMID 27203113 (744):
4CL1, AAE14, AAE5, AAP7, ABCB21, ABCC5, ABCF2, ABCG11, ABCG25, ABCI19, ABI3, ABIL1, ACAT2, ACR1, ACR6, ADK, ADT4, AGF2, AGL33, AGL95, AGO1, AGT2, ALDH5F1, AMY3, ANTR2,
AP2, APRR2, ARI6, AT1G01240, AT1G01250, AT1G02670, AT1G02810, AT1G03270, AT1G03440, AT1G04000, AT1G04040, AT1G04501, AT1G05370, AT1G07030, AT1G07650, AT1G07870, AT1G09750, AT1G09980, AT1G10020, AT1G10090, AT1G11230, AT1G11920, AT1G12423, AT1G12500, AT1G12600,
AT1G12850, AT1G13370, AT1G13640, AT1G14200, AT1G14430, AT1G15670, AT1G16500, AT1G16510, AT1G18280, AT1G18310, AT1G18773, AT1G19000, AT1G19680, AT1G21326, AT1G21670, AT1G21680, AT1G22330, AT1G23040, AT1G23440, AT1G24530, AT1G24580, AT1G26665, AT1G26790, AT1G27100, AT1G28540,
AT1G31150, AT1G31310, AT1G32890, AT1G32910, AT1G33420, AT1G33785, AT1G34220, AT1G34420, AT1G34580, AT1G36925, AT1G38149, AT1G42430, AT1G44000, AT1G47470, AT1G49990, AT1G51355, AT1G52320, AT1G52330, AT1G52590, AT1G53025, AT1G54955, AT1G56220, AT1G56710, AT1G61370, AT1G62181,
AT1G62420, AT1G62480, AT1G63290, AT1G66190, AT1G68470, AT1G68810, AT1G69570, AT1G69890, AT1G69910, AT1G71980, AT1G72030, AT1G72820, AT1G73390, AT1G73875, AT1G73885, AT1G74730, AT1G75060, AT1G75590, AT1G75620, AT1G75730, AT1G76240, AT1G76600, AT1G77855, AT1G78020, AT1G78910,
AT1G78990, AT1G78995, AT1G79160, AT1G80440, AT1G80555, AT2G01023, AT2G01550, AT2G01580, AT2G01913, AT2G03740, AT2G05550, AT2G07687, AT2G07806, AT2G07811, AT2G08986, AT2G13080, AT2G13460, AT2G14430, AT2G14630, AT2G15020, AT2G15630, AT2G15695, AT2G16220, AT2G17880, AT2G18876,
AT2G19806, AT2G20470, AT2G21300, AT2G21960, AT2G23171, AT2G23755, AT2G24320, AT2G25430, AT2G27310, AT2G27340, AT2G28780, AT2G28790, AT2G28920, AT2G28980, AT2G29500, AT2G29660, AT2G32020, AT2G34620, AT2G34990, AT2G35880, AT2G36030, AT2G36220, AT2G36571, AT2G39865, AT2G39950,
AT2G39980, AT2G40008, AT2G40350, AT2G40400, AT2G40600, AT2G41160, AT2G41710, AT2G42350, AT2G42750, AT2G43120, AT2G43240, AT2G43480, AT2G45750, AT2G45910, AT2G46290, AT2G46300, AT2G46630, AT2G46787, AT2G47440, AT3G01850, AT3G02390, AT3G03680, AT3G03790, AT3G05415, AT3G06470,
AT3G06570, AT3G06750, AT3G07250, AT3G07510, AT3G09540, AT3G09930, AT3G10020, AT3G11560, AT3G11800, AT3G13310, AT3G13510, AT3G13670, AT3G14160, AT3G14205, AT3G14840, AT3G15548, AT3G16180, AT3G18060, AT3G18350, AT3G19920, AT3G20170, AT3G20340, AT3G20680, AT3G20820, AT3G20898,
AT3G22968, AT3G22970, AT3G23700, AT3G24180, AT3G26770, AT3G26935, AT3G27330, AT3G27360, AT3G28430, AT3G29720, AT3G29792, AT3G30703, AT3G31370, AT3G31910, AT3G33055, AT3G33058, AT3G41761, AT3G41979, AT3G43320, AT3G43540, AT3G44080, AT3G44770, AT3G45180, AT3G45450, AT3G46490,
AT3G47341, AT3G47610, AT3G48515, AT3G48950, AT3G48980, AT3G49070, AT3G49140, AT3G49950, AT3G50290, AT3G50651, AT3G50860, AT3G51000, AT3G53040, AT3G53950, AT3G54500, AT3G56140, AT3G56330, AT3G56360, AT3G57540, AT3G57970, AT3G57990, AT3G59052, AT3G61010, AT3G61160, AT3G61260,
AT3G61690, AT3G61826, AT3G61930, AT3G62260, AT4G00695, AT4G01505, AT4G01865, AT4G01883, AT4G02005, AT4G02660, AT4G02940, AT4G03010, AT4G06522, AT4G06636, AT4G06700, AT4G07460, AT4G07931, AT4G08330, AT4G08340, AT4G09745, AT4G09920, AT4G10730, AT4G13010, AT4G13530, AT4G14620,
AT4G14622, AT4G14720, AT4G14900, AT4G15120, AT4G15470, AT4G16330, AT4G16630, AT4G16640, AT4G17975, AT4G18000, AT4G18920, AT4G19140, AT4G19550, AT4G20830, AT4G21902, AT4G21903, AT4G21926, AT4G24110, AT4G25620, AT4G26450, AT4G29400, AT4G29780, AT4G29905, AT4G31330, AT4G31510,
AT4G33550, AT4G33980, AT4G35170, AT4G36600, AT4G36820, AT4G37240, AT4G37480, AT4G37895, AT4G38401, AT4G39720, AT4G40011, AT5G01210, AT5G02580, AT5G02811, AT5G03220, AT5G03660, AT5G04960, AT5G05140, AT5G05250, AT5G05280, AT5G05282, AT5G06220, AT5G07090, AT5G11460, AT5G11700,
AT5G15000, AT5G15120, AT5G15500, AT5G15510, AT5G16120, AT5G16340, AT5G16410, AT5G16810, AT5G17233, AT5G17350, AT5G17750, AT5G18450, AT5G19270, AT5G19390, AT5G19970, AT5G21280, AT5G22180, AT5G23170, AT5G23890, AT5G24970, AT5G27460, AT5G27760, AT5G28470, AT5G28667, AT5G35540,
AT5G37250, AT5G37490, AT5G39350, AT5G40470, AT5G40670, AT5G40790, AT5G41060, AT5G41900, AT5G42677, AT5G43540, AT5G45660, AT5G45690, AT5G47180, AT5G47225, AT5G47380, AT5G47400, AT5G47590, AT5G47660, AT5G49370, AT5G50150, AT5G50460, AT5G51110, AT5G51390, AT5G51560, AT5G52430,
AT5G52960, AT5G52980, AT5G53010, AT5G54540, AT5G55950, AT5G57100, AT5G58800, AT5G58900, AT5G59740, AT5G59990, AT5G60680, AT5G61190, AT5G63168, AT5G63520, AT5G64910, AT5G65100, AT5G65300, AT5G65320, AT5G66050, AT5G66580, AT5G66810, AT5G67410, ATAF1, ATATH8, ATB' BETA,
ATCTH, ATG8E, ATG8G, ATLP-1, ATTPPA, BAG2, BAM1, BAM2, BAM4, BAS1, BBD1, BBX15, BBX27, BBX28, BBX29, BGLU43, BGLU44, BKI1, BLH2, BMY3, BOR5, BRI1, BRU6, BRX-LIKE3, BRXL4,
BTS, BUD2, BUG22, BXL2, bZIP, BZO2H3, CAF1a, CAM3, CaS, CCB3, CCR1, CCR2, CDF2, CDF3, CEJ1, CHAT, CID6, CIPK12, CIPK16, CIPK19, CIPK20, ckl4, CKX2, CKX4, CMPG1,
CNI1, COR27, COR314-TM2, CP1, CPI1, CRA1, CRF1, CRF3, CRF4, CRF6, CRR3, CRT1a, CRT1b, CRU2, CRU3, CSP3, CYP77B1, CYP78A7, CYP78A8, CYP81F3, CYP86A1, CYP86A2, CYP86A4, CYP86A7, CYP86A8,
CYP94B1, CYP94B3, DAD1, ddf2, DEAR2, DHDPS1, DIC2, DIC3, DIN10, DJ1A, DOF1, DOF4.7, DPE2, DREB2C, DUF6, E13L3, EMB2766, EPR1, ERD10, ERD2, ERF15, ERF5, ERF6, ETFQO, ETP1,
EX1, EXGT-A3, EXP3, EXPA14, F8H, FAP1, FBS1, FH6, FIM1, FKF1, FMO, FRA8, FUT4, GAMMA CAL1, GAMMA CAL2, GAPCP-1, GATA13, GATA9, GATL3, GBF2, GBF3, GDPD2, GGPS4, GH3.1, GH9B16,
GLIP4, GLK2, GLYI4, GolS10, GPX6, GR-RBP1, GSL1, GT2, GTE7, GTE8, HAM3, HAT14, HCF244, HDG12, HDG8, HEME2, HGO, HIR2, HK5, HPR, HSA32, HSL1, HSP1, HVA22K, IBH1,
IDD12, IPT5, IQD18, IWS1, JAC1, JAR1, KCS1, KICP-02, LAC1, LAC8, LBD37, LHCB2.3, LOB, LOH2, LPR1, LYK4, MAPKKK13, MAPKKK18, MAX2, MBD7, MC4, MCCA, MEE62, MGH3, MGT7,
MIPS1, MIR172b, MIR406, MIR842, MRL1, MYB105, MYB112, MYB117, MYB2, MYB77, MYB99, NAC032, NAC066, NAC2, NF-YC9, NRT2:1, NST1, NTL8, OBE1, OBP1, OFP10, OFP12, OFP6, ORP1C, OTLD1,
OTP81, p24beta2, PAA2, PAO3, PDIL2-2, PDLP4, PEN2, PEX12, PGR5-LIKE A, PGSIP5, PHT1;9, PIP2A, PIRL8, PLA-I{beta]2, PLP9, PLPB, PME3, PMT5, PP2-A13, PP2-B15, PPD1, PRA1.A3, PRR3, PRR5, PSAE-1,
PSAE-2, PSAH-1, PSAH2, PSBP-1, PSBR, PSI-P, PSY1, PUM20, PUP4, PYL4, PYL6, RAB1A, RAB1C, RAB28, RD21A, RD28, RGF6, RGL1, RHA1B, RHL41, RIBA2, RKP, RMA2, ROPGEF6, RPA70C,
RPL27, RSH3, RTFL16, RVE1, RVE2, SAG29, SAP, SCL8, SDG14, SDR2, SFH12, SGR9, SHL1, SHOT1, SIG4, SK21, SOM, SPHK1, SPHK2, SQE6, SRF2, SRF3, SRG3, SS3, ST4A,
STY17, STY8, SUFE2, SYN2, TBL27, TBL36, TBP1, THIC, TIC, TOC1, TOC132, TPPD, TPPH, TPS11, TRFL3, TROL, TTL3, UBC16, UCP5, UMAMIT17, UMAMIT19, UMAMIT28, UMAMIT29, UXS3, VAB1,
WAVH1, WEB1, WES1, WNK6, WRKY48, WRKY60, WRKY65, XRCC4, XTH28, XTH33, XTH6, XTH9, XXT3, YUC5, ZAT6, ZF3, ZFP6, ZIFL2, ZIP2

Transcription factor: bZIP48 (AT2G04038)
